# abnormal uterus physiology

Organism: Mus musculus
Source: Mouse Genome Informatics, Mammalian Phenotype annotations of single-gene genotypes

any functional anomaly of the female muscular organ of gestation in which the developing embryo or fetus is nourished until birth

Genes whose perturbation gives this phenotype (10):
- Nr4a1 (nuclear receptor subfamily 4, group A, member 1): Nr4a1<tm1Jmi>/Nr4a1<tm1Jmi> PMID:24485460
- Esr1 (estrogen receptor 1 (alpha)): Esr1<tm1.1Lja>/Esr1<+> PMID:12351685
- Cav1 (caveolin 1, caveolae protein): Cav1<tm1.1Aia>/Cav1<tm1.1Aia> PMID:21467199
- Nr1h2 (nuclear receptor subfamily 1, group H, member 2): Nr1h2<tm1Djm>/Nr1h2<tm1Djm> PMID:17166844
- Hcar1 (hydrocarboxylic acid receptor 1): Hcar1<tm1Lex>/Hcar1<tm1Lex> PMID:27615440
- Tcf23 (transcription factor 23): Tcf23<em1Hoi>/Tcf23<em1Hoi> PMID:39014976
- Antxr2 (anthrax toxin receptor 2): Antxr2<tm1.1Jkit>/Antxr2<tm1.1Jkit> PMID:22529944
- Pgr (progesterone receptor): Pgr<tm1Bwo>/Pgr<tm1Bwo> PMID:20029965; Pgr<tm4.2Lyd>/Pgr<tm4.2Lyd> PMID:20029965; Pgr<tm1.2Mlia>/Pgr<tm1.2Mlia> PMID:24485460
- Acsl4 (acyl-CoA synthetase long-chain family member 4): Acsl4<tm1Tty>/Acsl4<+> PMID:11409893
- Aqp4 (aquaporin 4): Aqp4<tm1Gghu>/Aqp4<tm1Gghu> PMID:18976758

Further genes annotated to more specific terms (20):
Fgg, Tlr3, Metrnl, Adgrg6, Ifng, Trp63, Abca1, Prdm1, Adm, Itgb3, Tyrobp, Ash1l, Fshr, Greb1, Fga, Ifngr1, Calcrl, F13a1, Epha1, Tnfaip3

Identifier: MP:0009671
Synonyms: abnormal uterine physiology
Parent terms: is a abnormal female reproductive system physiology
Child terms with annotated genes: uterine hemorrhage (6); uterus inflammation (5); abnormal uterine NK cell physiology (2); uterine cervix inflammation (1); abnormal postimplantation uterine environment (7)
